microRNA set: GO0032024 positive regulation of insulin secretion
Species: Mus musculus
Database: miEAA, miRWalk GO mature

microRNAs (18):
mmu-miR-30e-5p, mmu-miR-541-5p, mmu-miR-210-3p, mmu-miR-7b-5p, mmu-miR-362-5p, mmu-miR-96-5p, mmu-miR-145a-5p, mmu-miR-34b-5p, mmu-miR-425-5p, mmu-miR-15a-5p, mmu-miR-758-3p, mmu-miR-375-3p, mmu-miR-143-3p, mmu-miR-324-3p, mmu-miR-340-5p, mmu-miR-122-5p, mmu-miR-124-3p, mmu-miR-26a-5p
